Therapeutic Target Database, clinical trial target

Drugs by highest clinical status
Phase 2: ARI-3037MO (agonist)
Clinical trial: NIA-114 (agonist)
Investigative: 3-hydroxyoctanoic acid (agonist); PMID17358052C5b (agonist); D-tryptophan (agonist); D-kynurenine (agonist); 5-methyl-5-(5-methylthiophen-3-yl)-4-oxo-4,5-dihydrofuran-2-carboxylic acid (agonist); 4-(n-propyl)amino-3-nitrobenzoic acid (agonist); 2-hydroxyoctanoic acid (agonist); PMID19524438C6o (agonist); IBC 293 (agonist)

Function: Receptor for 3-OH-octanoid acid mediates a negative feedback regulation of adipocyte lipolysis to counteract prolipolytic influences under conditions of physiological or pathological increases in beta-oxidation rates. Acts as a low affinity receptor for nicotinic acid. This pharmacological effect requires nicotinic acid doses that are much higher than those provided by a normal diet.
Synonyms: Nicotinic acid receptor 2; Niacin receptor 2; NIACR2; HM74B; HCA3; GPR109B; G-protein coupled receptor HM74B; G-protein coupled receptor HM74; G-protein coupled receptor 109B
Gene: HCAR3
Target: Hydroxycarboxylic acid receptor 3 (HCAR3)
